Organism: Homo sapiens
Source: Harmonizome dataset DISEASES Text-mining Gene-Disease Association Evidence Scores
Set type: disease
Association: gene-disease associations from automated text-mining of biomedical literature
Measurement: association by text-mining

Genes (12):
VPS33B, VIPAS39, VPS18, VPS33A, VPS39, NSF, ATP8B1, AVPR2, ABCB11, HNF1B, NF2, GGT1

Gene set: arc syndrome
A syndrome that is characterized by congenital joint contractures, renal tubular dysfunction, cholestasis, severe failure to thrive, ichthyosis, and a defect in platelet alpha-granule biogenesis, caused_by homozygous or compound heterozygous mutation located_in VPS33B gene. (Human Disease Ontology, DOID_0050763)
